microRNA set: cell adhesion mediated by integrin
Species: Homo sapiens
Database: miEAA, miRPathDB GO Biological process mature

microRNAs (15):
hsa-miR-124-3p, hsa-miR-1255a, hsa-miR-1255b-5p, hsa-miR-125a-5p, hsa-miR-126-3p, hsa-miR-138-5p, hsa-miR-145-5p, hsa-miR-17-3p, hsa-miR-192-5p, hsa-miR-199a-5p, hsa-miR-200a-3p, hsa-miR-215-5p, hsa-miR-23a-3p, hsa-miR-29a-3p, hsa-miR-29b-3p
